microRNA set: MARCKSL1
Species: Homo sapiens
Database: miEAA, NPInter mature

microRNAs (108):
- hsa-miR-101-3p
- hsa-miR-1197
- hsa-miR-1224-3p
- hsa-miR-1227-3p
- hsa-miR-1260a
- hsa-miR-1266-5p
- hsa-miR-128-3p
- hsa-miR-1285-3p
- hsa-miR-1287-5p
- hsa-miR-129-2-3p
- hsa-miR-1292-5p
- hsa-miR-1296-5p
- hsa-miR-1301-3p
- hsa-miR-1303
- hsa-miR-130a-3p
- hsa-miR-132-3p
- hsa-miR-1323
- hsa-miR-1324
- hsa-miR-138-1-3p
- hsa-miR-141-3p
- hsa-miR-149-3p
- hsa-miR-186-3p
- hsa-miR-1909-3p
- hsa-miR-1913
- hsa-miR-1915-3p
- hsa-miR-193a-3p
- hsa-miR-193b-3p
- hsa-miR-194-3p
- hsa-miR-197-3p
- hsa-miR-1972
- hsa-miR-208a-3p
- hsa-miR-208b-3p
- hsa-miR-2110
- hsa-miR-212-3p
- hsa-miR-23a-3p
- hsa-miR-23b-3p
- hsa-miR-23c
- hsa-miR-24-1-5p
- hsa-miR-24-2-5p
- hsa-miR-25-3p
- hsa-miR-27b-3p
- hsa-miR-30a-3p
- hsa-miR-30b-3p
- hsa-miR-30c-1-3p
- hsa-miR-30c-2-3p
- hsa-miR-30d-3p
- hsa-miR-30e-3p
- hsa-miR-3120-3p
- hsa-miR-3122
- hsa-miR-3148
- hsa-miR-3150a-3p
- hsa-miR-3173-3p
- hsa-miR-3175
- hsa-miR-3176
- hsa-miR-3192-5p
- hsa-miR-323a-3p
- hsa-miR-324-3p
- hsa-miR-331-3p
- hsa-miR-33b-3p
- hsa-miR-34a-3p
- hsa-miR-34b-3p
- hsa-miR-34c-3p
- hsa-miR-377-3p
- hsa-miR-382-3p
- hsa-miR-421
- hsa-miR-4254
- hsa-miR-4262
- hsa-miR-4271
- hsa-miR-4286
- hsa-miR-4298
- hsa-miR-4311
- hsa-miR-4328
- hsa-miR-449a
- hsa-miR-449b-3p
- hsa-miR-449c-3p
- hsa-miR-483-3p
- hsa-miR-486-3p
- hsa-miR-491-3p
- hsa-miR-499a-3p
- hsa-miR-513b-5p
- hsa-miR-516b-3p
- hsa-miR-539-5p
- hsa-miR-548d-3p
- hsa-miR-548l
- hsa-miR-548n
- hsa-miR-548o-3p
- hsa-miR-548t-5p
- hsa-miR-548u
- hsa-miR-548x-3p
- hsa-miR-561-3p
- hsa-miR-570-3p
- hsa-miR-589-3p
- hsa-miR-593-3p
- hsa-miR-608
- hsa-miR-612
- hsa-miR-615-3p
- hsa-miR-625-3p
- hsa-miR-641
- hsa-miR-646
- hsa-miR-650
- hsa-miR-708-3p
- hsa-miR-762
- hsa-miR-765
- hsa-miR-885-3p
- hsa-miR-890
- hsa-miR-92a-2-5p
- hsa-miR-939-5p
- hsa-miR-98-5p
